Organism: Homo sapiens
Source: ChEA3 tissue library, colon
Content: genes co-expressed with the factor in samples of this tissue

Co-expressed genes (300):
SYT4, POU3F2, ZIC1, KIF1A, MYT1, MAGEL2, DLL3, TUBB2B, HES6, PRDM13, FZD10, TAGLN3, CRMP1, ADGRA1, NSG2, EFNB3, KCNH8, TMSB15A, CELF3, PLPPR3, SCRT1, SLIT1, PHF21B, TUBA1A, CAMKV,
RCOR2, SCRT2, SOX3, IGFBPL1, FNDC5, CACNG7, DRD2, IRX1, MEX3A, ZIC3, FAM181A, VANGL2, NKAIN1, DCX, FGFBP3, PAX3, BTBD17, BSN, GPC2, TRAPPC13P1, TTYH1, MEGF10, RP11-216N14.5, MSI1, ZIC4,
NHLH1, GDF3, GDAP1L1, SEMA5B, SLC32A1, DPYSL4, MYCN, INSM1, MAP6, UNCX, ELAVL3, NKAIN4, HES5, DPYSL5, RHBDL3, PAX7, TMEM151B, SPSB4, STMN4, NEUROD4, IGLON5, CELSR2, C6orf118, IGDCC3, HOXC10,
MAP2, GNG3, CRABP1, PTPRZ1, CCDC184, SOX1, KIF5C, LRRN1, PCDHA3, SALL2, CNTN2, NCAN, ST8SIA2, APLP1, XKR7, MAGED4B, PAX6, INA, LRRC4B, TMEM196, ACTL6B, P2RX3, SLC6A5, GPR50, DCC,
POU3F3, PDZD4, FABP7, LBX1, SEPTIN3, GSX2, ROBO3, PCBP4, CRB2, PTF1A, SLC17A6, NEUROG1, STMN2, NES, POU4F1, CHRNA4, GAP43, SBK1, WNT7A, NCAM1, IRX3, CNTFR, PIANP, SYP, LAMP5,
SDK2, BEX1, APC2, CRYGC, NEUROG2, FBLL1, LHX1, SP9, GPR173, MAPK8IP1, KIF5A, ARK2C, NACAD, MLLT11, KRT6A, SLC7A3, RFX4, PCDH8, BRSK1, TKTL1, CRYGFP, SYT2, GRIA2, CERS1, NUDT10,
CCDC140, CRYGEP, CPLX2, WNT7B, ATP1A3, MGAT5B, CRYGD, SOX21, RAB6B, SORCS3, DLX5, NXF2, SLITRK1, NXF2B, OBP2B, ASTN1, OLIG3, CALML3, SCGB1D2, GAD2, HOXB1, DLGAP1, CTNND2, SCUBE2, PLP1,
RND2, CSRNP3, GNG4, PCDHB2, LHFPL1, ELAVL4, CENPVL1, RP11-141O19.1, PNMA8A, TENT5D, PPP1R17, CCDC160, HRH3, CACNG4, FIMP1, GPM6B, SV2A, IRX5, MAGED4, AC012512.1, RP3-403A15.5, CPSF4L, RAB3C, CHRNB2, PCDHA11,
MAPK8IP2, RGMA, ARHGAP33, NHLH2, ST8SIA3, KCNC1, RP11-627D16.2, FAM131B, SOX14, MAGED1, H2BC14, AC023347.2, ASCL1, SCG3, DNER, ROBO2, AQP4, ZNF423, SYT11, SCG2, RARB, STOX2, CA8, SALL1, RTL5,
FAM219A, PRR36, RGS8, DNMT3B, WASF3, OBSL1, NREP, CNIH2, HDAC6, MAGED2, PJA1, ENO2, NNAT, RP11-546B8.6, MTCL3, ARNT2, MSANTD3-TMEFF1, NKD1, AFF2, PLEKHG4B, LIN7A, TUBB3, CADM4, KREMEN1, GSX1,
RP11-432M8.21, NTRK2, TFAP2B, GDI1, GAL3ST3, LHX5, TAFA5, H1-9P, SRRM4, RIMBP2, DBX2, DISP3, OBP2A, LLGL1, H3C11, LRRC55, KCNJ9, KIF3C, SNAP25, PCDHB3, MEIS3, ZMYM3, SLC35D3, CELSR3, RIMS3,
SALL3, ZDHHC22, TNFRSF19, SHISA7, IGF2BP1, RP11-432M8.19, EFS, TMEM185AP1, OTP, VSTM2L, DLK1, RAP2A, KRTAP21-1, TMEM198, INHBB, ID4, TLCD3B, CLDN6, AC119403.1, FEZ1, BRSK2, NLGN3, PAK3, EPHB1, NUDT11

Transcription factor: SOX2 (SRY-box transcription factor 2)
